hypomyelinating leukodystrophy 4
Rattus norvegicus, Rat Genome Database disease ontology annotations

A hypomyelinating leukodystrophy characterized by autosomal recessive inheritance of hypotonia, nystagmus, psychomotor developmental delay, and severe hypomyelinating leukoencephalopathy that has material basis in homozygous mutation in the HSPD1 gene on chromosome 2q33.

Identifier: DOID:0060789
Synonyms: HLD4; MITCHAP60 disease; mitochondrial HSP60 chaperonopathy; Pelizaeus-Merzbacher-like disease due to HSPD1 mutation
Parent terms: is a autosomal recessive disease; is a hypomyelinating leukodystrophy; is a mitochondrial metabolism disease
Evidence codes: ISO sequence orthology

Genes annotated directly (2):
- Hspd1 (heat shock protein family D (Hsp60) member 1): ISO from OMIM; ISO from ClinVar PMID:18414213; ISO from CTD PMID:18571143; 1 more
- Polr3a (RNA polymerase III subunit A): ISO from ClinVar PMID:29389947
